Gene list: hexose metabolic process (GO:0019318)
Species: Caenorhabditis elegans
Database: WormEnrichr library Coexpression Predicted GO Biological Process 2018
Set type: genes predicted for the term from their co-expression with genes already linked to it

Genes (140):
alp-1, gly-5, R09F10.1, bre-1, gas-1, spl-1, nhl-1, Y38F2AR.12, cpz-2, acs-1, mans-2, bas-1, F32H5.1, mnr-1, aagr-2, haf-4, fshr-1, nekl-3, aagr-1, kynu-1, jun-1, C26C6.9, got-1.2, ech-5, C01B10.3,
catp-7, cnnm-2, slc-36.2, nhx-2, nhx-9, rhr-1, slo-2, cup-4, pgp-3, csq-1, trak-1, gcp-2.1, vha-20, cbl-1, dhs-28, aqp-7, gpx-5, smp-2, srf-3, dpy-31, gba-1, R07B7.9, ctsa-4.1, nhx-3, cyp-33C9,
Y16B4A.2, F56F10.1, R07E3.1, apy-1, dhcr-24, lgc-26, B0303.11, hgo-1, unc-14, aldo-1, pept-3, Y7A5A.1, prdh-1, bli-3, elo-2, fce-1, C14H10.3, gta-1, ctsa-1.2, acy-3, tdo-2, pde-4, gst-10, C18B2.5, oatr-1,
lgc-28, kcc-2, vha-6, mlk-1, amt-4, fut-8, act-5, bar-1, ctsa-2, adt-2, strt-10, bckd-1B, inx-16, K02G10.5, lin-18, mlc-1, srp-6, mxl-3, slc-9B.2, ctsa-3.1, nhr-8, pah-1, AC3.5, ctsa-1.1, C26B9.5,
K12H4.7, gsnl-1, T16G12.1, nhx-8, haf-9, eff-1, hpd-1, gpd-2, pcp-1, pcp-3, kin-29, zipt-2.1, unc-27, zipt-13, pmt-2, C38H2.2, C05C8.7, vha-5, mdl-1, cyp-35A2, srdh-1, acox-1.4, hacl-1, sptl-1, soc-2,
elo-6, acly-1, itr-1, abhd-3.2, lev-11, nspg-6, pcp-2, T04B8.5, qdpr-1, haao-1, R102.4, tmem-135, F26E4.3, pept-1, asp-2
